ABprpappp
Caenorhabditis elegans, Alliance of Genome Resources curated wild-type expression

embryonic cell

Identifier: WBbt:0005847
Parent terms: is a embryonic cell

Genes expressed here (5):
- ten-1 (EGF-like domain-containing protein;Teneurin-1;Tox-GHH domain-containing protein): (Nematoda Life Stage, in situ reporter) PMID:15936327
- pes-1 (Forkhead box protein pes-1): (Nematoda Life Stage, in situ reporter) PMID:8162851
- elt-6 (Transcription factor elt-6): (Nematoda Life Stage, in situ reporter) PMID:11532911
- egl-18 (Putative transcription factor egl-18): (Nematoda Life Stage, in situ reporter) PMID:11532911
- hlh-2 (Helix-loop-helix protein hlh-2): (Nematoda Life Stage, immunohistochemistry) PMID:9187144
